Set: 16178058-Table6
Species: Homo sapiens
Database: Harmonizome dataset GeneSigDB Published Gene Signatures
Study: PMID:16178058
Link: http://genesigdb.org/genesigdb/signaturedetail.jsp?signatureId=16178058-Table6
Set type: PubMedID
Association: gene-PubMedID associations by PubMedID of publication reporting gene signature
Measurement: association by data aggregation

Genes (14):
- DDX3Y (DEAD-box helicase 3 Y-linked)
- EIF1AY (eukaryotic translation initiation factor 1A Y-linked)
- EYA1 (EYA transcriptional coactivator and phosphatase 1)
- H2BC11 (H2B clustered histone 11)
- ISL1 (ISL LIM homeobox 1)
- MMP12 (matrix metallopeptidase 12)
- MYCN (MYCN proto-oncogene, bHLH transcription factor)
- NPY (neuropeptide Y)
- RPL18A (ribosomal protein L18a)
- RPS4Y1 (ribosomal protein S4 Y-linked 1)
- TCEAL2 (transcription elongation factor A like 2)
- TFAP2B (transcription factor AP-2 beta)
- TMSB15A (thymosin beta 15A)
- XYLB (xylulokinase)
